protein targeting to mitochondrion (GO:0006626)
Mus musculus, miEAA, GO Annotations indirect mature

microRNAs (38):
mmu-miR-136-5p, mmu-miR-145a-5p, mmu-miR-149-5p, mmu-miR-17-5p, mmu-miR-1950, mmu-miR-199a-5p, mmu-miR-22-3p, mmu-miR-223-3p, mmu-miR-224-5p, mmu-miR-26a-5p, mmu-miR-3059-5p, mmu-miR-3082-5p, mmu-miR-3086-5p, mmu-miR-30a-5p, mmu-miR-30b-5p, mmu-miR-30c-5p, mmu-miR-30d-5p, mmu-miR-30e-5p, mmu-miR-329-3p, mmu-miR-34b-5p, mmu-miR-362-3p, mmu-miR-362-5p, mmu-miR-384-5p, mmu-miR-425-5p, mmu-miR-451a,
mmu-miR-466f-3p, mmu-miR-466i-3p, mmu-miR-466m-3p, mmu-miR-466o-3p, mmu-miR-489-3p, mmu-miR-5110, mmu-miR-590-3p, mmu-miR-743a-3p, mmu-miR-743b-3p, mmu-miR-758-3p, mmu-miR-7b-5p, mmu-miR-878-3p, mmu-miR-881-3p
